# cerebellum formation

Organism: Sus scrofa
Source: Gene Ontology annotations
Aspect: biological process
Evidence codes: IEA electronic annotation

The process that gives rise to the cerebellum. This process pertains to the initial formation of a structure from unspecified parts. The cerebellum is the portion of the brain in the back of the head between the cerebrum and the pons. The cerebellum controls balance for walking and standing, modulates the force and range of movement and is involved in the learning of motor skills.

Genes annotated directly (1):
- WNT1 (Wnt family member 1): involved in, IEA

Identifier: GO:0021588
Parent terms: is a anatomical structure formation involved in morphogenesis; part of hindbrain formation; part of cerebellum morphogenesis
